Pancreas_Centeno05_11genes
Homo sapiens, GeneSigDB

TABLE 6 Genes Differentially Expressed between FNAB and Tissue Samples in the pancreas Carcinoma Metastatic to the Liver

Tissue: Pancreas
Study organism: Human
Platform: affy_HG-U95Av2
Source paper: PMID 15643601, Table61

Genes (11):
- AHSG (alpha 2-HS glycoprotein)
- ALB (albumin)
- F2 (coagulation factor II, thrombin)
- FGB (fibrinogen beta chain)
- ARG1 (arginase 1)
- LIPC (lipase C, hepatic type)
- APCS (amyloid P component, serum)
- APOA1 (apolipoprotein A1)
- HP (haptoglobin)
- CYB5A (cytochrome b5 type A)
- CYP2E1 (cytochrome P450 family 2 subfamily E member 1)
